Organism: Homo sapiens
Source: Enrichr library Rummagene transcription factors
Set type: gene sets mined from supplementary tables of open-access papers
Resource: https://rummagene.com/

Genes (116):
ACADL, ACTA2, ADCYAP1R1, ADIPOR2, ALDH5A1, APBA1, ARMCX5-GPRASP2, ARMH4, ATL1, ATP8A2, BASP1, C1QL4, CBX6, CDHR1, CMBL, COL6A1, COLGALT2, CREG2, CRYL1, CUX1, CXCR4, CYFIP2, CYLD, DCLK1, DEPP1,
DNAJC15, DSTYK, EFNA1, EIF1AX, EIF1AY, EMP3, ENC1, ENOPH1, ERICH5, ESPNL, FOCAD, FRMPD2, FRMPD2B, FRY, FZD5, GARIN5A, GPCPD1, GPRASP2, HHAT, HMOX1, ICA1, ICA1L, INPP5D, INSM2, JUND,
KIAA1191, KIAA1549L, KRT8, LHX8, LINGO1, LIX1, LRRC4, MEOX1, MFSD6, NELL2, NEXMIF, NPNT, NUPR1, OSBPL1A, PANX1, PCLO, PDXP, PHLDA3, PHLDB3, PLXDC2, PPFIA4, PPL, PPT2, QSOX1, RBM47,
RECK, RNF103, RNF144A, RPL36, RPRD1A, RPS27L, RPS6KA2, RSPH3, SACK1B, SALL1, SAT1, SHISA2, SLC6A6, SNAP91, SNTB1, SPATA18, SPTLC1, ST6GALNAC6, STK33, STXBP6, SULF2, THSD4, TMEM245, TMX1, TNFRSF10A,
TNFRSF10B, TNFRSF10C, TNFRSF10D, TOMM34, TRAK2, TSC22D3, WDR31, ZBTB24, ZC3H6, ZMAT3, ZNF486, ZNF506, ZNF679, ZNF722, ZNF735, ZNF853

Set: PMC7526497-JEM 20191688 TableS2.xlsx-Supplemental Table 2-Supplemental Table 2 List Of ZBTB24-regulated Genes Identified By RNA-seq ZBTB24
Study: PMC7526497
